Organism: Saccharomyces cerevisiae S288C
Source: Saccharomyces Genome Database phenotype annotations (part 2 of 2)

Genes whose perturbation gives this phenotype, continued:
- POP2: null, systematic mutation set, YP sucrose plates, semi-smooth morphology compared to the fully wrinkled appearance of wt colonies PMID:22882838
- PPT1: null, systematic mutation set, YP sucrose plates, semi-smooth morphology compared to the fully wrinkled appearance of wt colonies PMID:22882838
- PSK2: null, systematic mutation set, YP sucrose plates, semi-smooth morphology compared to the fully wrinkled appearance of wt colonies PMID:22882838
- PTC2: null, systematic mutation set, YP sucrose plates, altered morphology compared to the wrinkled appearance of wt colonies; could be due to contamination PMID:22882838
- PTM1: null, systematic mutation set, YP sucrose plates, very wrinkly morphology compared to the wrinkled appearance of wt colonies PMID:22882838
- PUF4: null, systematic mutation set, YP sucrose plates, smooth colonies compared to the fully wrinkled appearance of wt colonies PMID:22882838
- RAM1: null, systematic mutation set, YP sucrose plates, very wrinkly morphology compared to the wrinkled appearance of wt colonies PMID:22882838
- RAS2: null, classical genetics, YEPLD medium (YEPD with low (0.5%) dextrose), morphology of the mutant colony is simpler than that of wild type PMID:20107600
- RFT1: null, systematic mutation set, YP sucrose plates, semi-smooth morphology compared to the fully wrinkled appearance of wt colonies PMID:22882838
- RGP1: null, systematic mutation set, YP sucrose plates, wrinkly but wetter morphology compared to the wrinkled appearance of wt colonies PMID:22882838
- RGT1: null, classical genetics, YEPLD medium (YEPD with low (0.5%) dextrose), morphology of the mutant colony is simpler than that of wild type PMID:20107600; null, systematic mutation set, YP sucrose plates, smaller and smoother colonies compared to the fully wrinkled appearance of wt colonies PMID:22882838
- RHO3: null, systematic mutation set, YP sucrose plates, smooth colonies compared to the fully wrinkled appearance of wt colonies PMID:22882838
- RIE1: null, systematic mutation set, YP sucrose plates, semi-smooth morphology compared to the fully wrinkled appearance of wt colonies PMID:22882838
- RIM101: null, systematic mutation set, YP sucrose plates, larger, smoother colonies compared to the fully wrinkled appearance of wt colonies PMID:22882838
- RIM13: null, systematic mutation set, YP sucrose plates, smaller and smoother colonies compared to the fully wrinkled appearance of wt colonies PMID:22882838
- RIM20: null, systematic mutation set, YP sucrose plates, smooth with one crater compared to the fully wrinkled appearance of wt colonies PMID:22882838
- RIM21: null, systematic mutation set, YP sucrose plates, semi-smooth morphology compared to the fully wrinkled appearance of wt colonies PMID:22882838
- RIM8: null, systematic mutation set, YP sucrose plates, smaller and smoother colonies compared to the fully wrinkled appearance of wt colonies PMID:22882838
- RIM9: null, systematic mutation set, YP sucrose plates, semi-smooth morphology compared to the fully wrinkled appearance of wt colonies PMID:22882838
- RMD1 (Rmd1p): null, systematic mutation set, YP sucrose plates, semi-smooth morphology compared to the fully wrinkled appearance of wt colonies PMID:22882838
- RNH203: null, systematic mutation set, YP sucrose plates, smooth colonies compared to the fully wrinkled appearance of wt colonies PMID:22882838
- RNR4: null, systematic mutation set, YP sucrose plates, semi-smooth morphology compared to the fully wrinkled appearance of wt colonies PMID:22882838
- RPL12B: null, systematic mutation set, YP sucrose plates, smaller colonies but with a fully wrinkled appearance like wt colonies PMID:22882838
- RPL22A: null, systematic mutation set, YP sucrose plates, smaller colonies but with a fully wrinkled appearance like wt colonies PMID:22882838
- RPL34A: null, systematic mutation set, YP sucrose plates, semi-smooth morphology compared to the fully wrinkled appearance of wt colonies PMID:22882838
- RPL35A: null, systematic mutation set, YP sucrose plates, smaller colonies but with a fully wrinkled appearance like wt colonies PMID:22882838
- RPL39: null, systematic mutation set, YP sucrose plates, semi-smooth and small colonies compared to the fully wrinkled appearance of wt colonies PMID:22882838
- RPL6A: null, systematic mutation set, YP sucrose plates, smaller colonies but with a fully wrinkled appearance like wt colonies PMID:22882838
- RPS12 (40S ribosomal protein eS12 RPS12): null, systematic mutation set, YP sucrose plates, small and smooth colonies compared to the fully wrinkled appearance of wt colonies PMID:22882838
- RRD1: null, systematic mutation set, YP sucrose plates, smaller colonies but with a fully wrinkled appearance like wt colonies PMID:22882838
- RRT12: null, classical genetics, YEPLD medium (YEPD with low (0.5%) dextrose), morphology of the mutant colony is simpler than that of wild type PMID:20107600
- RSC1: null, classical genetics, YEPLD medium (YEPD with low (0.5%) dextrose), morphology of the mutant colony is simpler than that of wild type PMID:20107600
- RSC2: null, systematic mutation set, YP sucrose plates, semi-smooth and large colonies compared to the fully wrinkled appearance of wt colonies PMID:22882838
- RSM26: null, systematic mutation set, YP sucrose plates, semi-smooth and small colonies compared to the fully wrinkled appearance of wt colonies PMID:22882838
- RTT103: null, systematic mutation set, YP sucrose plates, colonies are smaller with a wrinkled appearance similar to wt colonies PMID:22882838
- RVS161: null, systematic mutation set, YP sucrose plates, semi-smooth morphology compared to the fully wrinkled appearance of wt colonies PMID:22882838
- RVS167: null, systematic mutation set, YP sucrose plates, semi-smooth morphology compared to the fully wrinkled appearance of wt colonies PMID:22882838
- SAC3: null, systematic mutation set, YP sucrose plates, smaller colonies but with a fully wrinkled appearance like wt colonies PMID:22882838
- SDH7: null, systematic mutation set, YP sucrose plates, smaller colonies but with a fully wrinkled appearance like wt colonies PMID:22882838
- SDL1: null, systematic mutation set, YP sucrose plates, semi-smooth morphology compared to the fully wrinkled appearance of wt colonies PMID:22882838
- SDS24: null, systematic mutation set, YP sucrose plates, semi-smooth morphology compared to the fully wrinkled appearance of wt colonies PMID:22882838
- SDS3: null, systematic mutation set, YP sucrose plates, semi-smooth and small colonies compared to the fully wrinkled appearance of wt colonies PMID:22882838
- SER2: null, systematic mutation set, YP sucrose plates, smooth colonies compared to the fully wrinkled appearance of wt colonies PMID:22882838
- SET1: null, systematic mutation set, YP sucrose plates, smooth sectors compared to the fully wrinkled appearance of wt colonies PMID:22882838
- SEY1 (dynamin-like GTPase SEY1): null, systematic mutation set, YP sucrose plates, smooth edges compared to the fully wrinkled appearance of wt colonies PMID:22882838
- SFG1: null, classical genetics, decrease in the degree of colony structure relative to wt in late stage (day 5) colonies of F13, a s PMID:39637084
- SFK1: null, systematic mutation set, YP sucrose plates, some smooth sectors compared to the fully wrinkled appearance of wt colonies PMID:22882838
- SFL1: null, classical genetics, wrinkled colonies PMID:2697640; unspecified, classical genetics, wrinkled colonies PMID:2697640; unspecified, heterozygous diploid, wrinkled colonies PMID:2697640; 3 more
- SHE10: null, systematic mutation set, YP sucrose plates, semi-smooth morphology compared to the fully wrinkled appearance of wt colonies PMID:22882838
- SHO1: null, systematic mutation set, YP sucrose plates, semi-smooth morphology compared to the fully wrinkled appearance of wt colonies PMID:22882838
- SHP1: null, systematic mutation set, YP sucrose plates, small and smooth colonies compared to the fully wrinkled appearance of wt colonies PMID:22882838
- SHU1: null, systematic mutation set, YP sucrose plates, semi-smooth morphology compared to the fully wrinkled appearance of wt colonies PMID:22882838
- SHY1: null, systematic mutation set, YP sucrose plates, smaller colonies but with a fully wrinkled appearance like wt colonies PMID:22882838
- SIN3: null, systematic mutation set, YP sucrose plates, small colonies and less wrinkly than the fully wrinkled appearance of wt colonies PMID:22882838
- SIR3: null, systematic mutation set, YP sucrose plates, semi-smooth morphology compared to the fully wrinkled appearance of wt colonies PMID:22882838
- SIT4: null, systematic mutation set, YP sucrose plates, semi-smooth morphology compared to the fully wrinkled appearance of wt colonies PMID:22882838
- SKI3: null, systematic mutation set, YP sucrose plates, semi-smooth morphology compared to the fully wrinkled appearance of wt colonies PMID:22882838
- SMI1 (Smi1p): null, systematic mutation set, YP sucrose plates, semi-smooth and small colonies compared to the fully wrinkled appearance of wt colonies PMID:22882838
- SNF2: unspecified, homozygous diploid, lacy (rough) colony morphology PMID:6436497
- SNF7: null, systematic mutation set, YP sucrose plates, smaller and smoother colonies compared to the fully wrinkled appearance of wt colonies PMID:22882838
- SNF8: null, systematic mutation set, YP sucrose plates, flat colony morphology compared to the wrinkled appearance of wt colonies PMID:22882838
- SNG1: null, systematic mutation set, YP sucrose plates, semi-smooth morphology compared to the fully wrinkled appearance of wt colonies PMID:22882838
- SNO3: null, systematic mutation set, YP sucrose plates, semi-smooth morphology compared to the fully wrinkled appearance of wt colonies PMID:22882838
- SOA1: null, systematic mutation set, YP sucrose plates, semi-smooth morphology compared to the fully wrinkled appearance of wt colonies PMID:22882838
- SOK1: null, systematic mutation set, YP sucrose plates, semi-smooth morphology compared to the fully wrinkled appearance of wt colonies PMID:22882838
- SPC2: null, systematic mutation set, YP sucrose plates, altered morphology compared to the wrinkled appearance of wt colonies; could be due to contamination PMID:22882838
- SPT7: null, systematic mutation set, YP sucrose plates, semi-smooth morphology compared to the fully wrinkled appearance of wt colonies PMID:22882838
- SRP101: null, systematic mutation set, YP sucrose plates, semi-smooth morphology compared to the fully wrinkled appearance of wt colonies PMID:22882838
- SSA1 (Hsp70 family ATPase SSA1): null, systematic mutation set, YP sucrose plates, smooth colonies compared to the fully wrinkled appearance of wt colonies PMID:22882838
- STB6: null, systematic mutation set, YP sucrose plates, semi-smooth morphology compared to the fully wrinkled appearance of wt colonies PMID:22882838
- STE11: null, classical genetics, YEPLD medium (YEPD with low (0.5%) dextrose), morphology of the mutant colony is simpler than that of wild type PMID:20107600
- STE12: null, classical genetics, YEPLD medium (YEPD with low (0.5%) dextrose), morphology of the mutant colony is simpler than that of wild type PMID:20107600; null, systematic mutation set, YP sucrose plates, semi-smooth and small colonies compared to the fully wrinkled appearance of wt colonies PMID:22882838
- STE20: null, classical genetics, YEPLD medium (YEPD with low (0.5%) dextrose), morphology of the mutant colony is simpler than that of wild type PMID:20107600; null, systematic mutation set, YP sucrose plates, semi-smooth and small colonies compared to the fully wrinkled appearance of wt colonies PMID:22882838
- STE7: null, classical genetics, YEPLD medium (YEPD with low (0.5%) dextrose), morphology of the mutant colony is simpler than that of wild type PMID:20107600
- STI1: null, systematic mutation set, YP sucrose plates, smaller and smoother colonies compared to the fully wrinkled appearance of wt colonies PMID:22882838
- STP22: null, systematic mutation set, YP sucrose plates, smaller and smoother colonies compared to the fully wrinkled appearance of wt colonies PMID:22882838
- SUS1: null, systematic mutation set, YP sucrose plates, very wrinkly morphology compared to the wrinkled appearance of wt colonies PMID:22882838
- SWA2: null, systematic mutation set, YP sucrose plates, colonies are smaller with a wrinkled appearance similar to wt colonies PMID:22882838
- SWC7: null, systematic mutation set, YP sucrose plates, semi-smooth morphology compared to the fully wrinkled appearance of wt colonies PMID:22882838
- SWI3: unspecified, homozygous diploid, lacy (rough) colony morphology PMID:6436497
- SWI5: unspecified, homozygous diploid, lacy (rough) colony morphology PMID:6436497
- TEC1 (Tec1p): null, classical genetics, YEPLD medium (YEPD with low (0.5%) dextrose), morphology of the mutant colony is simpler than that of wild type PMID:20107600; null, systematic mutation set, YP sucrose plates, smooth colonies compared to the fully wrinkled appearance of wt colonies PMID:22882838; null, classical genetics, decrease in the degree of colony structure relative to wt in late stage colonies of F13, a strain wi PMID:39637084
- TFB5: null, systematic mutation set, YP sucrose plates, smaller colonies but with a fully wrinkled appearance like wt colonies PMID:22882838
- TGL5: null, systematic mutation set, YP sucrose plates, semi-smooth morphology compared to the fully wrinkled appearance of wt colonies PMID:22882838
- THP2: null, systematic mutation set, YP sucrose plates, very wrinkly morphology compared to the wrinkled appearance of wt colonies PMID:22882838
- TIM13: null, systematic mutation set, YP sucrose plates, semi-smooth morphology compared to the fully wrinkled appearance of wt colonies PMID:22882838
- TIP41: null, systematic mutation set, YP sucrose plates, small and smooth colonies compared to the fully wrinkled appearance of wt colonies PMID:22882838
- TMS1 (Tms1p): null, systematic mutation set, YP sucrose plates, large and semi-smooth colonies compared to the wrinkled appearance of wt colonies PMID:22882838
- TOM70: null, systematic mutation set, YP sucrose plates, semi-smooth and small colonies compared to the fully wrinkled appearance of wt colonies PMID:22882838
- TOS1: null, classical genetics, colonies display increased wrinkleness compared to wt PMID:22882838; null, systematic mutation set, YP sucrose plates, larger, smoother colonies compared to the fully wrinkled appearance of wt colonies PMID:22882838
- TPK2: null, classical genetics, YEPLD medium (YEPD with low (0.5%) dextrose), morphology of the mutant colony is simpler than that of wild type PMID:20107600
- TPK3: null, homozygous diploid, YEPLD medium (YEPD with low (0.5%) dextrose), morphology of the mutant colony is more complex than that of wild type PMID:20107600
- TPM1 (tropomyosin TPM1): null, systematic mutation set, YP sucrose plates, slightly less wrinkly colonies compared to the fully wrinkled appearance of wt colonies PMID:22882838
- TRM9: null, classical genetics, YEPLD medium (YEPD with low (0.5%) dextrose), morphology of the mutant colony is simpler than that of wild type PMID:20107600
- TSR2: null, systematic mutation set, YP sucrose plates, smaller colonies but with a fully wrinkled appearance like wt colonies PMID:22882838
- UBA4: null, systematic mutation set, YP sucrose plates, semi-smooth morphology compared to the fully wrinkled appearance of wt colonies PMID:22882838
- UBS1: null, systematic mutation set, YP sucrose plates, semi-smooth morphology compared to the fully wrinkled appearance of wt colonies PMID:22882838
- ULP2: null, classical genetics, irregular size and uneven borders; small and large colonies give rise to both small and large coloni PMID:10713161
- UPC2: null, systematic mutation set, YP sucrose plates, very wrinkly morphology compared to the wrinkled appearance of wt colonies PMID:22882838
- URM1: null, systematic mutation set, YP sucrose plates, semi-smooth and large colonies compared to the fully wrinkled appearance of wt colonies PMID:22882838; null, systematic mutation set, YP sucrose plates, semi-smooth morphology compared to the fully wrinkled appearance of wt colonies PMID:22882838
- VAC8: null, systematic mutation set, YP sucrose plates, smaller colonies but with a fully wrinkled appearance like wt colonies PMID:22882838
- VHT1: null, systematic mutation set, YP sucrose plates, smooth colonies compared to the fully wrinkled appearance of wt colonies PMID:22882838
- VID24: null, systematic mutation set, YP sucrose plates, semi-smooth morphology compared to the fully wrinkled appearance of wt colonies PMID:22882838
- VPS20: null, systematic mutation set, YP sucrose plates, smooth colonies compared to the fully wrinkled appearance of wt colonies PMID:22882838
- VPS25: null, systematic mutation set, YP sucrose plates, smooth colonies compared to the fully wrinkled appearance of wt colonies PMID:22882838
- VPS33: null, systematic mutation set, YP sucrose plates, smooth colonies compared to the fully wrinkled appearance of wt colonies PMID:22882838
- VPS36: null, systematic mutation set, YP sucrose plates, smooth colonies compared to the fully wrinkled appearance of wt colonies PMID:22882838
- VPS41: null, systematic mutation set, YP sucrose plates, smaller colonies but with a fully wrinkled appearance like wt colonies PMID:22882838
- VPS52: null, systematic mutation set, YP sucrose plates, smaller colonies but with a fully wrinkled appearance like wt colonies PMID:22882838
- VPS60: null, systematic mutation set, YP sucrose plates, semi-smooth morphology compared to the fully wrinkled appearance of wt colonies PMID:22882838
- VRP1: null, systematic mutation set, YP sucrose plates, semi-smooth morphology compared to the fully wrinkled appearance of wt colonies PMID:22882838
- VTC3: null, systematic mutation set, YP sucrose plates, little bit wrinkly in the middle compared to the overall wrinkled appearance of wt colonies PMID:22882838
- XBP1: null, systematic mutation set, YP sucrose plates, semi-smooth morphology compared to the fully wrinkled appearance of wt colonies PMID:22882838
- YAL037W: null, systematic mutation set, YP sucrose plates, very wrinkly morphology compared to the wrinkled appearance of wt colonies PMID:22882838
- YBL029W: null, systematic mutation set, YP sucrose plates, semi-smooth morphology compared to the fully wrinkled appearance of wt colonies PMID:22882838
- YEL025C: null, systematic mutation set, YP sucrose plates, semi-smooth morphology compared to the fully wrinkled appearance of wt colonies PMID:22882838
- YGR122W: null, systematic mutation set, YP sucrose plates, smooth colonies compared to the fully wrinkled appearance of wt colonies PMID:22882838
- YGR266W: null, systematic mutation set, YP sucrose plates, large and smooth colonies compared to the wrinkled appearance of wt colonies PMID:22882838
- YIA6: null, systematic mutation set, YP sucrose plates, semi-smooth morphology compared to the fully wrinkled appearance of wt colonies PMID:22882838
- YIL014C-A: null, systematic mutation set, YP sucrose plates, smooth sectors compared to the fully wrinkled appearance of wt colonies PMID:22882838
- YPL077C: null, systematic mutation set, YP sucrose plates, semi-smooth and large colonies compared to the fully wrinkled appearance of wt colonies PMID:22882838
- YPR172W (pyridoxal 5'-phosphate synthase): null, systematic mutation set, YP sucrose plates, smooth edges compared to the fully wrinkled appearance of wt colonies PMID:22882838
- YRB2: null, systematic mutation set, YP sucrose plates, small and smooth colonies compared to the fully wrinkled appearance of wt colonies PMID:22882838
- YTA7: null, classical genetics, YEPLD medium (YEPD with low (0.5%) dextrose), morphology of the mutant colony is simpler than that of wild type PMID:20107600

Phenotype: colony appearance: abnormal
The appearance of colonies of cells growing on a solid substrate.
